GO term: meiotic spindle disassembly
Species: Saccharomyces cerevisiae S288C
Database: Gene Ontology annotations
Description: The controlled breakdown of the spindle during a meiotic cell cycle.
Identifier: GO:0051229
Synonyms: meiotic spindle breakdown; meiotic spindle catabolism; meiotic spindle degradation; spindle breakdown during meiosis; spindle degradation during meiosis; spindle disassembly during meiosis
Parent terms: is a meiotic spindle organization; is a spindle disassembly
Aspect: biological process
Evidence codes: IMP mutant phenotype

Genes annotated directly (3):
- CDC15 (serine/threonine protein kinase CDC15): involved in, IMP PMID:17660551; IMP PMID:32788308
- CDC14 (phosphoprotein phosphatase CDC14): involved in, IMP PMID:12737806
- SPS1 (putative serine/threonine protein kinase SPS1): involved in, IMP PMID:32788308
